Cell type: Macrophages, Biliary
Species: Homo sapiens
Database: singleCellBase
Papers: Targeting tumor-associated macrophages and granulocytic myeloid-derived suppressor cells augments PD-1 blockade in cholangiocarcinoma
Tissue: Biliary

Markers, PMID 32663198 (1):
CD68
